iModulon: Unc_5 iModulon
Species: Streptococcus pyogenes
Database: iModulonDB, dataset modulome
Category: Uncharacterized
Method: independent component analysis of an RNA expression compendium
Expression variance explained: 1.36%

Member genes:
- phaB (SP5448_02055): enoyl-CoA hydratase [Lipid transport and metabolism]
- fabT (SP5448_02060): MarR family transcriptional regulator [Transcription]
- SP5448_05195: hypothetical protein [Transcription]
- yqfA (SP5448_05200): hemolysin III [Function unknown]
- mycA (SP5448_07600): hypothetical protein [Function unknown]
- XK27_06930 (SP5448_09250): hypothetical protein [Defense mechanisms]
